PA1
Homo sapiens, Enrichr library DepMap WG CRISPR Screens Broad CellLines 2019

Set type: genes whose CRISPR knockout reduces the fitness of a cancer cell line
Resource: https://depmap.org/

Genes (366):
ACSL3 BEND3 ATP5F1A ATRN H1-1 PTAR1 RFFL DLK2 KRT31 ASPM KIF18B IDH3A LDB1 STN1 SHARPIN ADAMTS10 TSSK6 PFDN4 UBE2S CDCA2 FAAP100 KRT6A SCRT1 TEFM YPEL4
TRIM28 CLK2 SSBP4 PPM1D NDUFS4 CCDC144NL ACTR3 WASHC3 MYH10 DCPS DDX39B CIRSR TBC1D3F MXRA7 TFPT BRPF1 AUTS2 ACAA2 MERTK USH1G CYP2E1 SLC16A5 ZNF691 RNASE11 TRMT61A
C22orf23 PLIN2 LURAP1 KCTD10 BCAN RAC3 MINDY1 TPM2 MCEE TP53I3 MOGS ANP32B UBE2Z GTSE1 TLCD1 RAB11A SLC1A5 CCDC93 LARP1 ASB7 TUBD1 CCDC137 PNISR JHY CSDE1
ANKRD17 KBTBD6 TBC1D29P HSD11B1L TREML2 PSME2 ST3GAL1 UBE2O PXN SLC16A3 MIMS1 ATP5MG NRDC FITM1 NEMF GNB2 CFTR NXT1 ARMC5 FCGR1BP SVOPL GJD4 TLE2 STUB1 OGFR
RPL26L1 CORO6 FMO1 COQ7 COP1 RNF103 SMARCD2 PKN3 C2orf69 PEBP1 PRKCZ DCAF10 RPUSD4 CHLSN SNAP29 CYFIP1 ATP6V0D1 TRAF3IP3 TSNAXIP1 DPH1 DNM3 MARCHF9 JPH3 MGAT1 PIP5K1A
KCTD16 RET MDM2 ALG5 OST4 CEP126 PPARGC1A HS6ST1 MMP17 KIF2C OGA APEH KRT28 TMEM201 MRPL51 GPATCH1 FSCN3 MSI1 SYT17 PIK3IP1 AKIRIN1 WDR83OS RFC1 APOC1 MT2A
INTS12 PI4KB TRMT61B ORAI3 MNMIP1 EGLN2 PKHD1 SCNM1 GPI LRIG1 COG7 ATP5PB GOLGA6L10 LOXL4 HNRNPA1L2 TRIP6 MICALL1 OXSM YPEL1 OR1E2 OR4L1 GAL3ST4 SGPP1 CDK4 NSUN4
LRIT1 ZNF622 H2BC12 BRI3 CIROZ SPNS1 CILP2 MARCHF5 SEPHS1 PYURF ENSA RNF224 NFATC3 TRMT10C ZBTB3 EIF4E2 TUSC2 CCNT2 KLF16 LINC02875 TTC14 TEAD4 LTBP2 ZFTRAF1 TRAF2
PSAT1 WASHC5 CCP110 CLDN6 HAP1 ACTR5 TMED9 LEO1 ARPC2 CCDC71L NFYA MACIR MTRNR2L1 EXOC2 S100A11 DNAJA1 CDH6 IGF2BP1 NLRP13 CDKN2A IRS2 KMT5A ZC3H11A SLC38A12 SPDYE1
YAP1 ZNF18 CREBBP OR7G2 PLAC8 RTKN SREK1 MAD2L1BP KDM2B ALDOC ILK GATAD2A SMAD9 MAP1LC3B UBE2K LSM10 BARX2 INO80B NFE2L3 MUSTN1 HNRNPA0 IFT140 DNAJB12 PTTG1 SUDS3
CAND1 SGCA ARF3 HAPLN2 BRD7 UPF3A PDZK1IP1 DHH KRAS OR2V2 DPPA5 PDE6B PEAR1 GNPNAT1 TM2D3 BLTP2 ANKS6 TNP1 DNAJC19 RREB1 SETD1B WBP1L MORF4L1 HOXD9 EAF1
AP1G2 UBE2J2 MTMR3 DBP UMPS GOLGA6L6 ITGB5 IGSF3 TMEM240 SMARCA4 ZNF593 SNORC FABP5 PLPPR3 DCAF6 KMT2D ZKSCAN5 DDTL ZKSCAN1 CREB3 ELAVL1 SZT2 PEF1 RNF145 ETV1
IFT70A TTC22 HK2 MRPL24 TBC1D10B VCL SMARCC1 GTF2F1 H2BC10 IRF5 GPRIN1 PPP1R1B PRAMEF17 CDH5 ARHGEF7 FBXO3 CEPT1 ALKBH1 PCDHAC1 PAXIP1 XRCC1 EEF1E1 SLC4A5 RARRES2 DGCR6L
ZNF551 IFI30 PRAMEF5 BRD8 DPYD KIF6 CDCA3 PRMT7 POM121C ASS1 SGTA CRACR2B CTBP2 RFWD3 CRB2 CNPY2 SSH1 CD8B WDTC1 TBXT CACYBP ZNF658 DUSP16 ATP13A1 IGFLR1
AFDN ZNF446 DUSP6 ARL6IP6 PPP6R2 TM2D2 HCRTR1 CBLN1 AMHR2 PALB2 BTBD7 TYMP ZNF511 SLC9D1 SIVA1 TCP11L1
